lymphocyte
Homo sapiens, Harmonizome dataset TISSUES Curated Tissue Protein Expression Evidence Scores

Any of the colorless weakly motile cells originating from stem cells and differentiating in lymphoid tissue (as of the thymus or bone marrow) that are the typical cellular elements of lymph, include the cellular mediators of immunity, and constitute 20 to 30 percent of the white blood cells of normal human blood. (BRENDA Tissue and Enzyme Source Ontology, BTO_0000775)

Set type: tissue
Association: protein-tissue associations by integrating evidence from manual literature curation
Measurement: association by literature curation

Genes (1012):
FCMR, CASP10, EXOSC5, LAMC1, BEND5, MAP2K6, LPAR5, PLCG1, UBQLN2, GRM3, NAIP, ST6GALNAC4, MYO1F, PUM3, CEP78, PLEKHF2, IL12RB2, ITGA1, REV1, MTCP1, CNTN4, CCNK, PLSCR3, CD1A, TFPI,
ALDH5A1, IHH, RPS11, IL10, GNL1, PAMR1, SIRPG, PLCG2, SQSTM1, RAB30, KTN1, IL37, NCAM1, SLF2, TOR2A, SUV39H1, C8B, STAP1, IL1R2, HPX, DGUOK, GLA, GIMAP5, CDK5RAP2, MST1,
CROCC, MOSPD3, ICAM1, POU2AF1, CNTN3, APOB, C6, CASP6, APOM, TRAIP, RFXAP, MPHOSPH9, EDC4, CD48, MTFP1, FLT3, CTBP1, DMTN, HYAL1, PRAF2, HMGA1, ZNF837, NLK, PSIP1, SBF1,
SLAMF1, PROS1, CRNKL1, SH3BP1, CA11, PTCRA, CXCR5, SULT1A4, DPEP2, MAP3K8, OLFM1, SCYL3, ITIH2, EBI3, CD19, GPR132, BAX, HSP90AA1, EFCAB11, SERPIND1, E2F3, FCN3, MMRN2, STAMBPL1, S1PR5,
MMP9, PIAS4, AIP, KIT, GATA3, CEACAM1, G3BP1, BCLAF1, ADAMDEC1, MALT1, DBH, EEF1D, ABCB9, GRB2, WIPF1, ICAM3, NOTCH2, TPI1, ZKSCAN4, MSX1, DAZAP2, APBB1IP, RFXANK, RPS3A, E2F5,
CEP290, SYK, CR2, FKBP4, LPA, TRIM21, SHBG, SHH, PRORP, SEC23B, GMPR2, PSMB10, MACROD1, CD99, PTPN7, STK17B, LIPG, CAPZA1, LRG1, RYR3, ADH5, CDH5, COX4I1, RO60, ERBIN,
CCL4L1, PFDN5, HLA-DQB1, IL21R, PON1, EGR3, ALMS1, BTD, CPN2, HABP2, CEP72, GTF2H2, TFAM, CHAT, CHMP4A, CLEC2D, ADAMTS13, LDHB, STAT1, CD8B, KIR2DL1, PKN2, PARP9, ZBTB32, MYO1G,
SYNGR3, GIT2, LSM7, SIRPB1, TM9SF1, ENSA, HSPA4, EPHX2, RNASEH2C, APOD, CRLF2, MBL2, CFHR1, AP1M1, TNFRSF18, C5, TMC6, IL13RA1, RPL4, ALOX12B, KLKB1, CRLF3, TCN1, CEP164, PLD4,
SOD3, TOMM40, IGFBP5, NEK2, TIMMDC1, RGS1, BLM, GLG1, WDFY4, ADGRG6, IWS1, VDAC2, GZMB, CNDP1, SIRPA, JCHAIN, VASN, FCGR2B, CASP8AP2, AP4S1, ANPEP, DSC2, TCL1A, TAPBP, IGKV5-2,
SERPINA6, NR1D2, CCNY, SSR1, SOX6, ACE, FOLR1, THBS1, NELFE, TNFRSF10D, DGKA, APOF, CLU, A1BG, CEP135, HNRNPA1, UCP2, USF2, KERA, EPB41L2, ITGB1, SF3A1, SERPINA5, IPO5, APOC4,
BIN1, LAMA2, SEC22C, TTR, OAS1, ANGPTL3, CFB, APP, STK10, KIF4A, TSC22D3, PLXDC2, CCHCR1, CAP1, IL17RA, ADAMTSL4, MPHOSPH6, UTP18, FUCA2, PTN, PLEK, CEP131, LARP4B, YWHAQ, CCNQ,
CHEK2, APAF1, MPHOSPH8, CHST15, SERPINA10, RIPK3, C1R, CDH6, ABI1, RPL28, FLNA, ZFYVE19, DNAJC17, MRPL19, PPIG, FCER2, KIR3DL2, PRG4, ITIH3, SUSD2, EFNA4, PREP, MEMO1, IGHG3, RACK1,
CFLAR, BPNT1, IL1R1, SSRP1, CPB2, KIR2DL2, ITGB4, SELL, SPARCL1, NIPA1, AXIN2, CCDC86, DNAAF10, OPTC, CHUK, C1RL, THOC1, MASP1, CD70, CD99L2, G3BP2, C2CD3, STIM1, AGTR1, DGLUCY,
NFAM1, TNXB, IGFBP3, ZNF148, PNN, IGHM, GPLD1, SLC7A7, PLD2, ZC3H18, CD47, PIAS2, SF3B2, THUMPD1, PTPRG, MDH1, LRRFIP2, ACIN1, SEC24B, LPAR4, BANK1, HDGF, ACAN, SPN, KCNA3,
CFAP95, NRL, CEP41, CWC27, RBM4, TCF7, POLE, IL18BP, PGLYRP2, VWF, C1QA, VAMP4, FANCD2, PICK1, PCBP1, C8A, LAMB1, SERPING1, GPSM3, SLAMF8, AGT, HERC6, STAMBP, CEP43, IRF2,
QSOX1, PPP1R18, HP, XPA, PPIL2, MTREX, MYH9, BRD8, RPS6KA3, CHKB, USP14, TRMO, STRIP1, IL23R, LPAR3, SDCBP, ISG20, ZFP69B, LAT2, C9orf78, FAHD2A, C4BPB, PVR, ATR, BMF,
KNG1, LCK, VCPKMT, TIGAR, ERAP2, ZNF20, IDS, NRCAM, LILRB5, PTPRM, HSPG2, FASTK, F5, ABI3, SMIM29, CD83, RPL7A, HGD, CEP76, TMEM126B, APOA2, ARSA, PTPN11, ECM1, CD82,
ZNF688, ANGPTL6, TPRG1L, CTR9, MX1, PPP1R8, SAFB2, FAF2, TNFSF11, FCGR2C, SOCS1, EDRF1, HLA-DPB1, DEFB118, ICAM2, NXF1, CASP9, RNF19B, LGALS3BP, RELB, C4A, PLEC, MEGF8, TLE5, MIA2,
PROC, CCL4, TESPA1, MECP2, APC, DOK3, TYR, IL7R, SEC23A, FGL2, RBM14, SLC3A2, SMAD6, FYN, SLC35A2, UGT2B10, PYM1, NECTIN1, RTN4IP1, TSPAN7, GOLM1, BARD1, NFKBIE, DCAF1, PZP,
MCM2, RNASE4, AHNAK, ASGR2, CTLA4, COX6B1, SERPINA1, WIZ, IL6ST, CD59, CLASP2, TFEB, AIF1, GZMK, PCSK5, MKNK1, NFKBID, APOL1, ADGRL4, RUNX1T1, BST1, PLA2G6, RHOH, RIPOR2, PIAS1,
YIF1A, LAMP2, NFATC3, WHR1, PCYOX1, TPP2, LUM, NFIL3, APMAP, GPSM1, NFATC4, ITGA2B, PTPRJ, CASP8, TSC2, B2M, MINPP1, CHAF1B, WAS, BIN2, CPTP, CDCA4, HMGN1, ALCAM, RDH14,
SYTL1, FLT4, N4BP2, LTA4H, UBA52, DEFB106A, CNNM2, HDGFL3, NDFIP2, HNRNPC, PIGR, STAM, OFD1, CD163, GPX3, FMNL1, ICOSLG, VPS13A, MSC, DEFB119, SLC7A5, HLX, XPNPEP1, COG4, CD109,
ARHGEF39, C4B, ILF3, SRRM1, THRAP3, MERTK, SSNA1, B3GNT1, MFAP4, HEG1, HSH2D, FCGBP, A2M, ASAH1, PTGES3, KIAA0586, NLRP1, SIPA1, CCNG2, CD5, ABCB10, SIGLEC10, NOP10, LEPR, FN1,
TPD52L2, GXYLT1, NTRK2, LAMP1, MPIG6B, FSTL1, CCNO, HACD3, MPO, LPXN, NCR2, FREM2, SDCCAG8, VIPR2, MAL, SEPTIN1, TRAF2, CNTN1, SELENOH, ARHGAP45, NSFL1C, IL17A, SH3KBP1, LIG1, SCAF11,
CEP68, IGFALS, SORL1, SERPINF1, DUSP2, ANK1, PTPRCAP, CD2BP2, AOC3, CXCR4, CCL3L1, ARHGDIA, LDLR, HLA-DRA, OXA1L, CCP110, HDAC1, HDAC7, AFM, JAM2, CCT6A, RPS17, ECPAS, AHCTF1, ITGB2,
CACNA2D1, C1S, EIF5B, H2BC21, DOCK2, JPT1, CD244, C2, OTUD7B, CEBPG, MAPK14, FGB, HDAC3, PTGDS, PRRC2A, IGF2R, HIRIP3, PARD6A, SEBOX, CFI, RSL1D1, IL1RN, CRACR2B, DEFB1, FAT1,
DRP2, S100A9, IGBP1, PTPRC, MARCO, IFI16, GLRX5, PPM1J, FAT2, VAPA, SH2D2A, CASP3, PRPS1, TP73, CASP7, RBM25, CEP350, HAUS2, CFH, VNN1, OPRL1, H2AC20, HAUS4, PTPRF, CCL3,
ADRA1A, ZNF43, SMC3, ARHGDIB, DCAF6, RPL37A, LRCH3, ME2, TNC, SLX1A, PPP1R12A, IMPDH2, PI4KAP2, TMPO, MAP2K1, APCS, PTPRZ1, BRD7, KBTBD8, COL6A3, CSPG4, KIF2C, GBE1, HSPA9, ITGAE,
TNN, SORT1, HGFAC, LTB, MMRN1, LILRB1, DPP4, TAS2R14, TCF4, ATP6V1H, SNRNP200, ZBP1, TFRC, ACTR3, FAP, ACTG1, CDX2, GPSM2, DRAP1, GZMA, RPIA, IGHA2, TGFB1, HCK, PLXND1,
FGFR1, LYVE1, CD27, NHERF1, SERPINA3, GSTM4, THNSL2, HLA-DRB1, SERPINA7, KDM2A, GTF2H4, SASS6, LGALS1, FGA, KIR2DS4, PHF11, SKAP2, TSC1, BCAM, CD226, PRKCSH, ARHGEF1, F12, PTK2, USP4,
PSME3, RCC2, CTBP2, BLNK, GAA, FAAP100, PTPN2, RNF41, BCHE, ATRN, TMEM40, ATP13A1, RASGRP1, HUS1, IL2RG, FGG, BRD2, IFNA17, TRAF3, SERPINC1, ITIH4, SNTB1, TRMT2A, GDE1, SP3,
EXOSC10, PCTP, RALGPS2, ITIH1, HP1BP3, TCEA1, ROBO4, BTRC, CLECL1, DEFB106B, VSIR, PLTP, DEFB127, BCL2A1, JUN, F13B, CEP70, APOH, CSF1R, FCN2, UBE2D2, SEMA4B, SAMHD1, BCAP31, SERPINA4,
SMARCC2, NRTN, SEMA4D, MDGA1, SEC24A, PLXNB1, FANCA, PTPRS, CHD2, HLA-DRB5, SMAP2, ENPEP, CEP57, ZNF581, MTOR, CD38, EAF2, CSF1, IRAK3, SUN2, MAP4K5, CFL1, IL13, FBXO44, AHSG,
MRPS6, TLX1, DOK4, SLBP, VPS13B, HOPX, F11, NIPA2, VDAC1, LSP1, RPS28, CAVIN2, HLA-DMB, POU2F2, ENTPD5, LSM14A, HMGN2, MS4A1, RFX5, FPGS, CHST7, URB1, TCFL5, AAK1, FLVCR1,
CP, PIP4P1, UBQLN1, F13A1, TNFRSF13B, CTSD, POSTN, ORM2, SULT1A3, ING4, STX5, SYNE3, COPZ2, SRSF9, RPRD2, CEP63, SC5D, FETUB, PRKAR1A, HRG, ATXN7, VNN2, IFNA21, ENAH, SF1,
CETP, ITPR1, TRPV2, AMBP, HLA-DOB, ZMPSTE24, KIR3DL1, RPS21, GNLY, TASOR, BAG1, RNPS1, ITGB3, NOSIP, SNRNP27, RALY, EPN1, PON3, PDCL3, HYOU1, CHL1, LMNB2, EVL, DUT, BAK1,
AP2B1, LCP1, XPR1, SAE1, KAT5, CMC4, BNIP3, HBB, CFP, CORO1A, DAXX, ZDHHC16, RBM17, IBTK, HLA-DQB3, DLGAP5, SPIB, TRIM28, VCAM1, ITGB7, VIM, MDK, BAG6, C4BPA, CD74,
KIR2DL3, CD44, NEO1, PDS5B, SNAP23, RUNX1, DEFB125, PARP3, SP110, CDHR5, F8, PGRMC1, WBP1, HLA-DQA1, MAP3K2, PLAGL2, RPF1, FNBP1, C9, CPQ, BIK, RAPH1, CLEC12A, ALDH6A1, SIGMAR1,
LRR1, LCN2, GUSB, MYO9B, CCNE2, OSM, ITGB3BP, MAN2A1, DSG2, RCSD1, NRP1, ADGRF5, CPNE9, PPP3R1, ENO1, F2, MATR3, CLEC3B, UBA7, IFT81, PAPOLA, SERPINF2, EIF4A3, GP1BB, RINT1,
C3, CEP192, CD14, HNRNPD, L1CAM, NKAP, C7, NFATC1, NEIL3, ITCH, ORM1, FGFBP2, IL33R, HNRNPU, INPP5D, MKKS, LCAT, NCOA6, NUCKS1, AICDA, TF, SAA4, FAS, TOP2B, RRP36,
ACTN4, BAP1, FOXM1, AZGP1, NUMA1, CD28, CTSL, PSMA3, TIMP1, CNTN2, PRF1, CDH13
